Organism: Mus musculus
Source: Gene Ontology annotations
Aspect: biological process
Evidence codes: IMP mutant phenotype

Genes annotated directly (1):
- Ninj1 (ninjurin 1): involved in, IMP PMID:25766274

GO term: pericyte cell migration
The orderly movement of a pericyte cell from one site to another.
Identifier: GO:1905351
Parent terms: is a cell migration
